Organism: Homo sapiens
Source: miEAA, NPInter mature

microRNAs (4):
- hsa-miR-106a-3p
- hsa-miR-218-1-3p
- hsa-miR-455-3p
- hsa-miR-491-3p

microRNA set: RP11-798M19.3
